Organism: Homo sapiens
Source: Harmonizome dataset COMPARTMENTS Curated Protein Localization Evidence Scores
Set type: cellular component
Association: protein-cellular component associations by integrating evidence from manual literature curation
Measurement: association by literature curation

Genes (48):
ALDOA KNG1 CLU PPBP HGF SERPINE1 TGFB3 TGFB2 TGFB1 LEFTY2 SERPINF2 ALB VEGFD PLG SRGN THBS1 SERPINA1 SERPING1 F8 F5 EGF A2M GAS6 FN1 VEGFB
IGF2 FGB FGA FGG PROS1 VWF ACTN4 ACTN1 ACTN2 TIMP1 IGF1 TMSB4X VEGFC VEGFA HRG MMRN1 SPARC PDGFB PDGFA F13A1 APP PF4 CFD

Set: platelet alpha granule lumen
The volume enclosed by the membrane of the platelet alpha granule. (Gene Ontology, GO_0031093)
